N-methyltransferase activity
Candida tropicalis MYA-3404, Gene Ontology annotations

Catalysis of the transfer of a methyl group to the nitrogen atom of an acceptor molecule.

Identifier: GO:0008170
Parent terms: is a methyltransferase activity
Child terms with annotated genes: rRNA (adenine-N6,N6-)-dimethyltransferase activity (2); mRNA 5'-cap (guanine-N7-)-methyltransferase activity (1); phosphatidylethanolamine N-methyltransferase activity (1); arginine N-methyltransferase activity (2); lysine N-methyltransferase activity (3)
Aspect: molecular function
Evidence codes: IEA electronic annotation

Genes annotated directly (1):
- OPI3 (bifunctional phosphatidyl-N-methylethanolamine N-methyltransferase/phosphatidyl-N-dimethylethanolamine N-methyltransferase): enables, IEA

Further genes annotated to more specific terms (9):
CTRG_01418, SET1, DIM1, ABD1, HMT1, DOT1, SET2, RMT2, CHO2
